Set: Cellular Response to Radiation (GO:0071478)
Species: Homo sapiens
Database: Enrichr library GO Biological Process 2026
Set type: genes annotated to a Gene Ontology biological process
Resource: http://www.geneontology.org/

Genes (50):
- BARD1 (BRCA1 associated RING domain 1)
- INTS7 (integrator complex subunit 7)
- RHOB (ras homolog family member B)
- TANK (TRAF family member associated NFKB activator)
- GRB2 (growth factor receptor bound protein 2)
- RAD51AP1 (RAD51 associated protein 1)
- BRCA1 (BRCA1 DNA repair associated)
- LIG4 (DNA ligase 4)
- OPN1MW (opsin 1, medium wave sensitive)
- NET1 (neuroepithelial cell transforming 1)
- HUS1 (HUS1 checkpoint clamp component)
- ECT2 (epithelial cell transforming 2)
- OPN1MW3 (opsin 1, medium wave sensitive 3)
- GADD45A (growth arrest and DNA damage inducible alpha)
- RAD9A (RAD9 checkpoint clamp component A)
- RRH (retinal pigment epithelium-derived rhodopsin homolog)
- TRPM1 (transient receptor potential cation channel subfamily M member 1)
- EEF1D (eukaryotic translation elongation factor 1 delta)
- INO80 (INO80 complex ATPase subunit)
- BLM (BLM RecQ like helicase)
- FIGNL1 (fidgetin like 1)
- OPN1MW2 (opsin 1, medium wave sensitive 2)
- GPR88 (G protein-coupled receptor 88)
- NSMCE3 (NSE3 component of SMC5/6 complex)
- CDKN1A (cyclin dependent kinase inhibitor 1A)
- OPN1SW (opsin 1, short wave sensitive)
- RGR (retinal G protein coupled receptor)
- GPR52 (G protein-coupled receptor 52)
- SIRT1 (sirtuin 1)
- OPN4 (opsin 4)
- BRCA2 (BRCA2 DNA repair associated)
- RAD9B (RAD9 checkpoint clamp component B)
- RAD51 (RAD51 recombinase)
- RHNO1 (RAD9-HUS1-RAD1 interacting nuclear orphan 1)
- CNOT12 (CCR4-NOT transcription complex subunit 12)
- OPN3 (opsin 3)
- SPIDR (scaffold protein involved in DNA repair)
- KDM4D (lysine demethylase 4D)
- TNF (tumor necrosis factor)
- SWI5 (SWI5 homologous recombination repair protein)
- RHO (rhodopsin)
- OPN5 (opsin 5)
- CLOCK (clock circadian regulator)
- BABAM2 (BRISC and BRCA1 A complex member 2)
- BRCC3 (BRCA1/BRCA2-containing complex subunit 3)
- MAPK14 (mitogen-activated protein kinase 14)
- RAD1 (RAD1 checkpoint DNA exonuclease)
- IFI16 (interferon gamma inducible protein 16)
- OPN1LW (opsin 1, long wave sensitive)
- TP53 (tumor protein p53)
